# GOSR1

Organism: Homo sapiens
Source: Enrichr library BioPlex 2017
Set type: proteins that physically interact with the named protein or belong to its complex
Resource: http://bioplex.hms.harvard.edu/

Genes (14):
TNFSF11, STX6, MRAP2, CSGALNACT2, CLEC12A, STX3, STX11, STX12, SRPRB, STX7, VAMP4, SEC22B, TMEM150A, TMEM200A
